Organism: Danio rerio
Source: Alliance of Genome Resources curated wild-type expression
Aspect: zebrafish anatomy

Genes expressed here (1):
- cdh5 (cadherin 5): (Hatching:Long-pec, RNA in situ) PMID:16719917

Structure: posterior cerebral vein
Vein that drains the dorsal longitudinal vessel and the caudal portions of the venous capillary network of the medulla oblongata.
Identifier: ZFA:0005027
Synonyms: caudal cerebral vein; PCeV
Parent terms: is a anatomical entity; is a vein; part of brain vasculature
